Organism: Xenopus laevis
Source: Gene Ontology annotations
Aspect: biological process
Evidence codes: IC inferred by curator; IGI genetic interaction; IMP mutant phenotype; NAS non-traceable author statement

Genes annotated directly (4):
- mak.L (male germ cell associated kinase L homeolog): acts upstream of or within, IMP PMID:16790480
- wnt11b.L (wingless-type MMTV integration site family, member 11B L homeolog): acts upstream of or within, IGI with dvl2.L PMID:10769246; IGI with dvl2.L PMID:11128985; IGI with dvl2.L PMID:15857909; IMP PMID:18927149; 1 more
- fzd3.L (frizzled class receptor 3 L homeolog): involved in, IC (occurs in cytosol) PMID:28427856
- wnt11.S (Wnt family member 11 S homeolog): acts upstream of or within, IMP PMID:15708567

Further genes annotated to more specific terms (6):
dact1.S, fzd4.S, fzd7.L, ryk.L, ryk.S, vangl2.L

GO term: non-canonical Wnt signaling pathway
A type of Wnt signaling pathway in which Wnt binding to its receptor on the surface of a target cell results in the by propagation of the molecular signals via effectors other than beta-catenin.
Identifier: GO:0035567
Synonyms: beta-catenin-independent Wnt receptor signaling pathway; non-canonical Wnt receptor signaling pathway; non-canonical Wnt receptor signalling pathway; non-canonical Wnt-activated signaling pathway
Parent terms: is a Wnt signaling pathway
Child terms with annotated genes: Wnt signaling pathway, calcium modulating pathway (1); Wnt signaling pathway, planar cell polarity pathway (6)
